# gga-miR-12252-3p

Organism: Gallus gallus
Source: miRDB v6.0
Method: targets predicted by MirTarget, scored from 50 to 100; a score above 80 is most likely real

Predicted targets, score 80 to 90 (11):
DPYSL3 ZSWIM6 KLF6 ACSL3 RXRA NR2E1 USP47 TES GFPT1 ITPKA MKX

Predicted targets, score 90 to 100 (6):
CTTNBP2NL, GATA2, GHRHR-LR, GRK5, MMP2, PRKD3

Transcript models since retired from RefSeq, score 80 or more (5):
XM_004945962 XM_015278958 XM_015287355 XM_015293945 XM_015300487
